# Sdc1

Organism: Mus musculus
Source: miEAA, NPInter mature

microRNAs (24):
mmu-miR-142a-3p mmu-miR-15a-3p mmu-miR-19a-3p mmu-miR-19b-3p mmu-miR-203-3p mmu-miR-291a-3p mmu-miR-294-3p mmu-miR-295-3p mmu-miR-300-3p mmu-miR-302a-3p mmu-miR-302b-3p mmu-miR-302d-3p mmu-miR-383-5p mmu-miR-450b-3p mmu-miR-467b-3p mmu-miR-494-3p mmu-miR-541-5p mmu-miR-544-3p mmu-miR-669h-3p mmu-miR-669m-3p mmu-miR-762 mmu-miR-872-3p mmu-miR-9-3p mmu-miR-92a-2-5p
